Organism: Homo sapiens
Source: Human Protein Atlas

Genes (125):
ADAP2 AIF1 ALOX5AP ARL11 ARPC1B ARRB2 ASGR2 BTK C19orf38 C1orf162 C1QA C1QB C1QC C3AR1 C5AR1 CCR1 CD163 CD209 CD300A CD300C CD33 CD53 CD68 CD86 CFP
CLEC10A CLEC4G CORO1A CR1 CRYBB1 CSF1R CTSB CTSL CTSS CYBB CYTH4 DOK2 DOK3 EBI3 EFHD2 EVI2B F13A1 FCER1G FCGR2A FCGR2B FCGR3A FERMT3 FGD2 FOLR2 FPR1
FPR3 HAVCR2 HCK HCLS1 HK3 HMOX1 HPSE IFI30 IL10 IL10RA ITGAM ITGB2 LAPTM5 LCP1 LILRA2 LILRA5 LILRA6 LILRB2 LILRB3 LILRB4 LILRB5 LRRC25 LYZ MARCO MEFV
MPEG1 MPP1 MRC1 MS4A4A MS4A6A MS4A7 MSR1 MYD88 NCF2 NCF4 NCKAP1L NFAM1 NLRC4 NPL PIK3R5 PLEK PTPRO RASGRP4 RETN RHOG RNASE1 RNASE2 RNASE6 SASH3 SCIMP
SIGLEC1 SIGLEC11 SIGLEC16 SIGLEC7 SIGLEC9 SIRPB2 SLA SLC11A1 SLC37A2 SLC7A7 SLCO2B1 SPI1 STAB1 TBXAS1 TFEC THEMIS2 TIPE2 TLR8 TMEM150B TNFSF8 TYROBP VENTX VSIG4 WAS XPNPEP2

Gene class: Breast - Macrophages (cell type enriched in tissue)
